Organism: Homo sapiens
Source: miEAA, GO Annotations indirect mature

microRNAs (20):
- hsa-miR-4433a-3p
- hsa-miR-6748-5p
- hsa-miR-6745
- hsa-miR-3664-3p
- hsa-miR-6766-5p
- hsa-miR-4476
- hsa-miR-4483
- hsa-miR-6769a-5p
- hsa-miR-3916
- hsa-miR-6756-5p
- hsa-miR-4518
- hsa-miR-6859-5p
- hsa-miR-1293
- hsa-miR-6880-5p
- hsa-miR-363-5p
- hsa-miR-3125
- hsa-miR-1266-5p
- hsa-miR-4768-3p
- hsa-miR-6769b-5p
- hsa-miR-6876-5p

microRNA set: NLRP6 inflammasome complex assembly (GO:0140739)
